Organism: Homo sapiens
Source: Harmonizome dataset HMDB Metabolites of Enzymes
Set type: metabolite
Association: protein-metabolite associations by manual literature curation
Measurement: association by literature curation

Genes (42):
ABHD4, ATP10A, ATP10B, ATP10D, ATP11A, ATP11B, ATP11C, ATP8A1, ATP8A2, ATP8B1, ATP8B2, ATP8B3, ATP8B4, ATP9A, CEPT1, NAPEPLD, PEBP1, PEBP4, PEMT, PISD, PLA2G10, PLA2G12B, PLA2G1B, PLA2G2D, PLA2G2E,
PLA2G2F, PLA2G3, PLA2G4A, PLA2G4B, PLA2G5, PLA2G6, PLD1, PLD2, PLD3, PLD4, PLSCR1, PLSCR2, PLSCR3, PLSCR4, PLSCR5, PLTP, SELENOI

Gene list: PE(18:0/P-18:0)
Link: http://www.hmdb.ca/metabolites/HMDB09016
